Gene list: gp100
Species: Homo sapiens
Database: Harmonizome dataset GeneRIF Biological Term Annotations
Set type: biological term
Association: gene-biological term associations from literature-supported statements describing functions of genes
Measurement: association by literature curation

Genes (10):
- MITF (melanocyte inducing transcription factor)
- PLXNC1 (plexin C1)
- MIA (MIA SH3 domain containing)
- AXL (AXL receptor tyrosine kinase)
- MAGEA3 (MAGE family member A3)
- MLANA (melan-A)
- TYR (tyrosinase)
- DCT (dopachrome tautomerase)
- PMEL (premelanosome protein)
- RAB7A (RAB7A, member RAS oncogene family)
